autosomal recessive spinocerebellar ataxia 30
Homo sapiens, Alliance of Genome Resources disease annotations

An autosomal recessive cerebellar ataxia characterized by childhood-onset global developmental delay with variably impaired intellectual development, motor dysfunction, and cerebellar ataxia that has material basis in homozygous mutation in the PITRM1 gene on chromosome 10p15.

Identifier: DOID:0070411
Synonyms: PITRM1-RELATED CONDITION; SCAR30
Parent terms: is a autosomal recessive cerebellar ataxia
Evidence codes: IAGP association of genotype and phenotype

Associated genes (1):
- PITRM1 (pitrilysin metallopeptidase 1): implicated, IAGP
